KRAS G12C mutant (KRAS G12C)
Therapeutic Target Database, successful target

Gene: KRAS

Drugs by highest clinical status
Approved: Sotorasib; Adagrasib
Phase 3: JDQ443
Phase 1/2: LY3499446
Phase 1: RG6330; JNJ-74699157
